# cough variant asthma

Organism: Rattus norvegicus
Source: Rat Genome Database disease ontology annotations
Evidence codes: ISO sequence orthology

A chronic asthma that is characterized by chronic nonproductive cough without shortness of breath.

Genes annotated directly (3):
- Trpa1 (transient receptor potential cation channel, subfamily A, member 1): treatment, ISO PMID:32890712
- Trpv1 (transient receptor potential cation channel, subfamily V, member 1): treatment, ISO PMID:32890712
- Trpv5 (transient receptor potential cation channel, subfamily V, member 5): treatment, ISO PMID:32890712

Identifier: DOID:12323
Parent terms: is a chronic asthma
